Organism: Homo sapiens
Source: Probes & Drugs

Targets (7):
- GRIN1 (glutamate ionotropic receptor NMDA type subunit 1): biochemical pActivity 6.32
- GRIN2A (glutamate ionotropic receptor NMDA type subunit 2A): biochemical pActivity 6.32
- GRIN2B (glutamate ionotropic receptor NMDA type subunit 2B): biochemical pActivity 6.32
- GRIN2C (glutamate ionotropic receptor NMDA type subunit 2C): biochemical pActivity 6.32
- GRIN2D (glutamate ionotropic receptor NMDA type subunit 2D): biochemical pActivity 6.32
- GRIN3A (glutamate ionotropic receptor NMDA type subunit 3A): biochemical pActivity 6.32
- GRIN3B (glutamate ionotropic receptor NMDA type subunit 3B): biochemical pActivity 6.32

Compound: Gly-b7Pro-Glu
